Gene set: PMC9220927-jciinsight-7-157035-s129.xlsx-ST12-Unnamed 17 KLF6
Species: Homo sapiens
Database: Enrichr library Rummagene transcription factors
Study: PMC9220927
Set type: gene sets mined from supplementary tables of open-access papers
Resource: https://rummagene.com/

Genes (15):
- ABO (ABO, alpha 1-3-N-acetylgalactosaminyltransferase and alpha 1-3-galactosyltransferase)
- ASGR2 (asialoglycoprotein receptor 2)
- B4GALNT2 (beta-1,4-N-acetyl-galactosaminyltransferase 2 (SID blood group))
- B4GALT1 (beta-1,4-galactosyltransferase 1)
- CFH (complement factor H)
- DPP7 (dipeptidyl peptidase 7)
- HLA-DRB1 (major histocompatibility complex, class II, DR beta 1)
- HLA-DRB3 (major histocompatibility complex, class II, DR beta 3)
- HLA-DRB4 (major histocompatibility complex, class II, DR beta 4)
- HLA-DRB5 (major histocompatibility complex, class II, DR beta 5)
- MGAT5 (alpha-1,6-mannosylglycoprotein 6-beta-N-acetylglucosaminyltransferase)
- PDILT (protein disulfide isomerase like, testis expressed)
- PRKAG2 (protein kinase AMP-activated non-catalytic subunit gamma 2)
- ST3GAL4 (ST3 beta-galactoside alpha-2,3-sialyltransferase 4)
- ST3GAL6 (ST3 beta-galactoside alpha-2,3-sialyltransferase 6)
